Organism: Candida parapsilosis CDC317
Source: Gene Ontology annotations
Aspect: molecular function
Evidence codes: IEA electronic annotation

Genes annotated directly (1):
- CHT4 (putative chitinase): enables, IEA

GO term: chitin binding
Binding to chitin, a linear polysaccharide consisting of beta-(1->4)-linked N-acetyl-D-glucosamine residues.
Identifier: GO:0008061
Parent terms: is a carbohydrate derivative binding
